TG(22:2(13Z,16Z)/14:1(9Z)/22:6(4Z,7Z,10Z,13Z,16Z,19Z))
Homo sapiens, Harmonizome dataset HMDB Metabolites of Enzymes

Link: http://www.hmdb.ca/metabolites/HMDB54419
Set type: metabolite
Association: protein-metabolite associations by manual literature curation
Measurement: association by literature curation

Genes (34):
- APOA1 (apolipoprotein A1)
- APOA4 (apolipoprotein A4)
- APOA5 (apolipoprotein A5)
- APOB (apolipoprotein B)
- APOC3 (apolipoprotein C3)
- APOE (apolipoprotein E)
- CD36 (CD36 molecule (CD36 blood group))
- CEL (carboxyl ester lipase)
- CES1 (carboxylesterase 1)
- CETP (cholesteryl ester transfer protein)
- CPT1A (carnitine palmitoyltransferase 1A)
- CPT1B (carnitine palmitoyltransferase 1B)
- CPT2 (carnitine palmitoyltransferase 2)
- DGAT1 (diacylglycerol O-acyltransferase 1)
- DGAT2 (diacylglycerol O-acyltransferase 2)
- LIPA (lipase A, lysosomal acid type)
- LIPC (lipase C, hepatic type)
- LIPE (lipase E, hormone sensitive type)
- LIPF (lipase F, gastric type)
- LIPG (lipase G, endothelial type)
- LPL (lipoprotein lipase)
- MGLL (monoglyceride lipase)
- MOGAT1 (monoacylglycerol O-acyltransferase 1)
- MOGAT2 (monoacylglycerol O-acyltransferase 2)
- MOGAT3 (monoacylglycerol O-acyltransferase 3)
- MTTP (microsomal triglyceride transfer protein)
- P4HB (prolyl 4-hydroxylase subunit beta)
- PLB1 (phospholipase B1)
- PNLIP (pancreatic lipase)
- PNLIPRP1 (pancreatic lipase related protein 1)
- PNLIPRP2 (pancreatic lipase related protein 2 (gene/pseudogene))
- PNPLA3 (patatin like domain 3, 1-acylglycerol-3-phosphate O-acyltransferase)
- PNPLA4 (patatin like domain 4, phospholipase and triacylglycerol lipase)
- SLC27A1 (solute carrier family 27 member 1)
